# TG(14:1(9Z)/20:3(5Z,8Z,11Z)/20:2n6)

Organism: Homo sapiens
Source: Harmonizome dataset HMDB Metabolites of Enzymes
Set type: metabolite
Association: protein-metabolite associations by manual literature curation
Measurement: association by literature curation

Genes (34):
APOA1, APOA4, APOA5, APOB, APOC3, APOE, CD36, CEL, CES1, CETP, CPT1A, CPT1B, CPT2, DGAT1, DGAT2, LIPA, LIPC, LIPE, LIPF, LIPG, LPL, MGLL, MOGAT1, MOGAT2, MOGAT3,
MTTP, P4HB, PLB1, PNLIP, PNLIPRP1, PNLIPRP2, PNPLA3, PNPLA4, SLC27A1

Link: http://www.hmdb.ca/metabolites/HMDB48010
